increased t-helper 2 cell number
Mus musculus (genes given as human orthologs), Harmonizome dataset MPO Gene-Phenotype Associations

greater number of the subset of the type of T-helper cell whose cytokine production promotes defense against extracellular parasites and humoral immune responses typical of allergy (Mammalian Phenotype Ontology, MP_0008090)

Link: http://www.informatics.jax.org/searches/Phat.cgi?id=MP:0008090
Set type: phenotype
Association: gene-phenotype associations from phenotyping studies of knockout mice
Measurement: association by various assays depending on phenotype

Genes (10):
APOE, IL13RA1, IRF1, LAT, MIR155, MMP9, NDFIP1, POLB, PTPN13, TBX21
